# GOCC_SPERM_PLASMA_MEMBRANE

Organism: Homo sapiens
Source: MSigDB 2026.2.Hs, GO cellular component

sperm plasma membrane

Members (13):
ABHD2, ADAM20, ADAM21, ADAM29, ADAM30, CCR6, EPPIN, HSP90AA1, LYZL6, OPN4, RHO, TMEM217, TMEM95

Exact source: GO:0097524
